THAP8 (THAP domain containing 8)
Homo sapiens, ChEA3 tissue library, upper GI

Content: genes co-expressed with the factor in samples of this tissue

Co-expressed genes (300):
MMP21, EEF1A1P15, DSTNP1, CPB2, MBLAC1, RP1-179N16.3, RP11-196G11.1, AC007790.4, RPL21P8, TRIM46, DPYSL4, PGBDF, FGFBP2, RAB39B, CAMK2N2, AC060834.2, PCDHB8, MTCO1P42, RP11-344P13.3, RP11-165H4.2, STX1A, FSIP1, RP11-345K20.2, RPP38, ST13P5,
SLC18A3, PPM1E, RBM11, RPL21P110, CHL1, AC005262.4, RPL5P12, RPS15AP1, PCSK4, RP11-562I5.1, SLC24A5, PDZD4, IGHVII-23-1, SPACA3, ADGRB1, BIK, CHRFAM7A, MGAT4D, AC010733.5, PDE2A, HDAC8, ANKRD30A, HTATSF1, TSHZ1, BICD1,
ELOVL2, ZBTB49, SNU13, CTD-2561J22.3, PRKN, ABCA10, TSPAN16, SLC2A11, KLC1, SLC4A1APP1, NWD2, NAT1, DAB2, ZNF579, RP11-449H3.1, GTF2IP1, LRRN2, RP11-481A20.10, HAUS6, TMEM147, MATCAP2, SNORC, FSD1, GPR137, FICD,
RP4-756H11.5, MIP, TLCD3B, RPL12P6, MARCHF2, RP11-73B8.1, IL31RA, SSBP3, SNPH, RPS4XP20, AC003006.7, RP11-763B22.3, DCLK1, RTEL1-TNFRSF6B, ZNF529, DLX6, RP11-106E7.1, NKX6-1, RP11-548H18.2, MRPL13, RBMX2P1, APEH, C8orf74, KYAT3, HDAC1P1,
KCNK3, ANKRD29, MIX23P3, SHISA8, ATP2B2, AC067945.3, UBTD1, TCEAL3, ADAMTS13, MBTD1, ASCL2, PCLO, FANCD2OS, BBS9, ZSWIM3, CRHBP, GDF1, UQCC3, RP11-228G3.1, CTD-2651B20.4, MMP17, SLIT1, FBXO16, CCDC73, LYPLAL1,
TSSC4, SIRT6, RP11-187C18.3, HHAT, RAPGEF6, ZC3H12C, CGREF1, VPS52, SETP4, RMC1, WDR47, TMEM150A, GRIA2, RP11-18B3.2, RFNG, SMIM30, SYNE4, RP11-96C23.11, ROMO1, SYN1, RP11-254B13.4, LRRC75B, TUBA5P, BRD2, HSP90AB3P,
SGCB, TM4SF19-DYNLT2B, PAH, GATA3, MPZL1, MDGA2, RP11-1042B17.1, C1orf87, APBB3, RP1-228P16.1, EMC9, MBL1P, SLC68A1, GRIK2, ECI1, CHGB, PNMA8B, SCAND1, SOX15, CORO2B, IFI27L1, SALL2, NPAS1, ATP5MC1P6, FRS3,
TIMM29, ARB2A, PKIA, RPL38, USP50, TMEM200C, STMN4, JPT1, CTD-2207O23.12, RNLS, PIRT, RANBP17, STAMBPL1, CDC20B, TLR6, PPFIA3, CTB-95D12.1, LYSMD2, NUP93, CDK5R1, SPATC1L, MIGA2, SEPTIN1, RP11-588L15.1, RP11-501C14.7,
PCDH17, RPSAP12, FARSA, RUNDC3B, NACA3P, SNAP91, CD160, DYNLRB1, WNT10B, RPS7P1, BRK1, FAM24B, PHF20L1, C7orf57, LARP7, PLPP4, SRMP2, SVOP, MTND6P3, LRRC4B, TMTC4, RP1-191J18.65, CDCA8, TMEM81, SH3RF3,
HOMEZ, HSPE1P10, RP11-173M1.5, EPN2, RPL21P28, LORICRIN, RTEL1, LINC02693, GRB2, SOX4, PCBP3, TSLIG2, PGAM2, TMEM160, PSMB6, HTR7P1, RAB40B, MAP3K19, ALMS1, GAS2, FBXW9, KPTN, GRK3, ASTN1, LRRTM1,
BPHL, WSCD2, RBMX2, DRGX, DTX3, GMNC, NPY6RP, SLC39A10, CTD-2623N2.3, PABPC1P1, CCDC159, ING4, MOSPD1, NKAP, ATP6V1G2, CTD-2576F9.1, CLHC1, NME7, SIRT1, HNRNPR, FADS6, NDUFAF3, KCNH7, DNAJC8, PHOX2A,
TSACC, EMC3, TCHH, ADGRB2, RP11-153M3.1, FNDC1, THUMPD2, NFIL3, PCDHA3, TNFRSF6B, SYT11, CTD-3105H18.4, GAL, POLR2I, PRDX2P1, HEPHL1, KIF21A, FAM171A1, TXNL4A, RP11-289K10.1, DUTP3, RHOT1P3, OR14C36, TRAPPC4, DYNC1I2
